Organism: Candida parapsilosis CDC317
Source: Gene Ontology annotations
Aspect: molecular function
Evidence codes: IEA electronic annotation

Genes annotated directly (2):
- STE2: enables, IEA
- STE3 (Ste3p): enables, IEA

GO term: mating-type factor pheromone receptor activity
Combining with a mating-type factor pheromone to initiate a change in cell activity.
Identifier: GO:0004932
Parent terms: is a G protein-coupled peptide receptor activity; is a pheromone receptor activity
